Disease: cone dystrophy with supernormal rod responses
Species: Rattus norvegicus
Database: Rat Genome Database disease ontology annotations
Description: A cone dystrophy that is characterized by onset in the first or second decade of life of very marked photophobia, myopia, reduced color vision along the red-green axis with relatively preserved tritan discrimination, and central scotomata with peripheral widespread sensitivity loss predominating in the superior visual field and that has material basis in homozygous or compound heterozygous mutation in the KCNV2 gene on chromosome 9p24.
Identifier: DOID:0081022
Synonyms: CDSRR; cone dystrophy with night blindness and supernormal rod responses, KCNV2-related; cone dystrophy with supernormal rod electroretinogram; KCNV2-related condition; KCNV2-RELATED DISORDERS; RCD3B
Parent terms: is a autosomal recessive disease; is a cone dystrophy
Evidence codes: ISO sequence orthology

Genes annotated directly (1):
- Kcnv2 (potassium voltage-gated channel modifier subfamily V member 2): ISO from CTD; ISO from OMIM; ISO from ClinVar PMID:16909397
